Organism: Rattus norvegicus
Source: Gene Ontology annotations
Aspect: biological process
Evidence codes: IDA direct assay; IEA electronic annotation; ISO sequence orthology; ISS sequence or structural similarity

Genes annotated directly (5):
- Slc5a1 (solute carrier family 5 member 1): involved in, ISO
- Pkp1 (plakophilin 1): involved in, IEA; ISO
- Cftr (CF transmembrane conductance regulator): involved in, ISS; ISO
- Aqp1 (aquaporin 1): involved in, ISS; ISO
- Aqp8 (aquaporin 8): involved in, IDA PMID:16177191

GO term: transepithelial water transport
The directed movement of water (H2O) from one side of an epithelium to the other.
Identifier: GO:0035377
Parent terms: is a water transport; is a epithelial fluid transport
